# esophageal atresia

Organism: Homo sapiens
Source: Alliance of Genome Resources disease annotations
Evidence codes: IAGP association of genotype and phenotype

Congenital abnormality characterized by the lack of full development of the ESOPHAGUS that commonly occurs with TRACHEOESOPHAGEAL FISTULA. Symptoms include excessive SALIVATION; GAGGING; CYANOSIS; and DYSPNEA.

Associated genes (2):
- EFTUD2 (elongation factor Tu GTP binding domain containing 2): implicated, IAGP PMID:23188108
- GSTM1 (glutathione S-transferase mu 1): implicated, IAGP PMID:20740495

Further genes annotated to more specific terms (6):
CTNNA3 GLI2 NOG HNF1B SOX2 SHH

Identifier: DOID:10485
Synonyms: congenital atresia of esophagus; congenital imperforate esophagus; Esophageal Atresias; imperforate esophagus; oesophageal atresia
Parent terms: is a esophageal disease; is a Digestive System Abnormalities
Child terms with annotated genes: esophageal atresia/tracheoesophageal fistula (5); syndromic microphthalmia 3 (1)
